# PMC2724271__F4

Organism: Homo sapiens
Source: Harmonizome dataset PFOCR Pathway Figure Associations 2023
Set type: pathway

Metabolic map of HIF-target genes (Pathway Figure Optical Character Recognition, )

Genes (76):
- ABCF2 (ATP binding cassette subfamily F member 2)
- ALDH4A1 (aldehyde dehydrogenase 4 family member A1)
- ALDOA (aldolase, fructose-bisphosphate A)
- ALDOC (aldolase, fructose-bisphosphate C)
- ANXA1 (annexin A1)
- ARHGEF1 (Rho guanine nucleotide exchange factor 1)
- BNIP3 (BCL2 interacting protein 3)
- BTAF1 (B-TFIID TATA-box binding protein associated factor 1)
- CAD (carbamoyl-phosphate synthetase 2, aspartate transcarbamylase, and dihydroorotase)
- CCNG2 (cyclin G2)
- CD99 (CD99 molecule (Xg blood group))
- CP (ceruloplasmin)
- CTSD (cathepsin D)
- CUL2 (cullin 2)
- CXCR4 (C-X-C motif chemokine receptor 4)
- CYCS (cytochrome c, somatic)
- EN1 (engrailed homeobox 1)
- ENO1 (enolase 1)
- EPRS1 (glutamyl-prolyl-tRNA synthetase 1)
- FAM162A (family with sequence similarity 162 member A)
- FECH (ferrochelatase)
- FH (fumarate hydratase)
- GAPDH (glyceraldehyde-3-phosphate dehydrogenase)
- GAST (gastrin)
- GPI (glucose-6-phosphate isomerase)
- GYS1 (glycogen synthase 1)
- HK1 (hexokinase 1)
- HK2 (hexokinase 2)
- IDE (insulin degrading enzyme)
- IGF2 (insulin like growth factor 2)
- IGFBP2 (insulin like growth factor binding protein 2)
- IGFBP3 (insulin like growth factor binding protein 3)
- ISCU (iron-sulfur cluster assembly enzyme)
- ITGB2 (integrin subunit beta 2)
- KPNB1 (karyopherin subunit beta 1)
- KRT19 (keratin 19)
- LDHA (lactate dehydrogenase A)
- MET (MET proto-oncogene, receptor tyrosine kinase)
- MIF (macrophage migration inhibitory factor)
- MMP2 (matrix metallopeptidase 2)
- MRPL4 (mitochondrial ribosomal protein L4)
- MRPS12 (mitochondrial ribosomal protein S12)
- NF2 (NF2, moesin-ezrin-radixin like (MERLIN) tumor suppressor)
- NPAT (nuclear protein, coactivator of histone transcription)
- NPM1 (nucleophosmin 1)
- NR3C1 (nuclear receptor subfamily 3 group C member 1)
- P4HA1 (prolyl 4-hydroxylase subunit alpha 1)
- P4HA2 (prolyl 4-hydroxylase subunit alpha 2)
- PDGFA (platelet derived growth factor subunit A)
- PFKFB3 (6-phosphofructo-2-kinase/fructose-2,6-biphosphatase 3)
- PFKL (phosphofructokinase, liver type)
- PGAM1 (phosphoglycerate mutase 1)
- PGK1 (phosphoglycerate kinase 1)
- PLAUR (plasminogen activator, urokinase receptor)
- PLD2 (phospholipase D2)
- PPME1 (protein phosphatase methylesterase 1)
- PSMD4 (proteasome 26S subunit ubiquitin receptor, non-ATPase 4)
- PTGS2 (prostaglandin-endoperoxide synthase 2)
- RANGAP1 (Ran GTPase activating protein 1)
- RARA (retinoic acid receptor alpha)
- RBPJ (recombination signal binding protein for immunoglobulin kappa J region)
- SERPINE1 (serpin family E member 1)
- SLC16A10 (solute carrier family 16 member 10)
- SLC25A28 (solute carrier family 25 member 28)
- TAOK2 (TAO kinase 2)
- TERT (telomerase reverse transcriptase)
- TF (transferrin)
- TFRC (transferrin receptor)
- TGFB3 (transforming growth factor beta 3)
- TGM2 (transglutaminase 2)
- TMEM70 (transmembrane protein 70)
- TPI1 (triosephosphate isomerase 1)
- VDAC1 (voltage dependent anion channel 1)
- VEGFA (vascular endothelial growth factor A)
- VIM (vimentin)
- XPO1 (exportin 1)

Study: PMC2724271
Link: https://pfocr.wikipathways.org/figures/PMC2724271__F4.html
